Disease: high grade glioma
Species: Danio rerio
Database: Alliance of Genome Resources disease annotations
Description: A cell type cancer that has material basis in glial cells and is located in brain or located in spine.
Identifier: DOID:3070
Synonyms: glial cell tumor; glial cell tumors; glioma; gliomas; malignant glioma; malignant gliomas
Parent terms: is a cell type cancer; is a spinal disease; is a brain cancer; is a bone cancer
Child terms with annotated genes: brain glioma (41); diffuse midline glioma, H3 K27-altered (7); dysembryoplastic neuroepithelial tumor (1); malignant astrocytoma (190); oligodendroglioma (5); brain stem glioma (1); mixed glioma (1)
Evidence codes: IEA electronic annotation

Associated genes (153):
- ctsbb: implicated via orthology, IEA based on Ctsb (Rno)
- barhl1a: marker via orthology, IEA based on BARHL1 (Hsa)
- tet2: implicated via orthology, IEA based on Tet2 (Mmu)
- angpt2a: marker via orthology, IEA based on Angpt2 (Rno)
- ercc5: implicated via orthology, IEA based on ERCC5 (Hsa)
- hgfb: marker via orthology, IEA based on HGF (Hsa)
- camk2a: marker via orthology, IEA based on CAMK2A (Hsa)
- gstm.2: implicated via orthology, IEA based on GSTM1 (Hsa); IEA based on GSTM3 (Hsa)
- igfbp3: marker via orthology, IEA based on IGFBP3 (Hsa)
- tnfa: implicated via orthology, IEA based on LTA (Hsa), TNF (Hsa)
- hells: marker via orthology, IEA based on HELLS (Hsa)
- ercc1: implicated via orthology, IEA based on ERCC1 (Hsa)
- bdkrb2: marker via orthology, IEA based on Bdkrb2 (Rno)
- cdk6 (cyclin dependent kinase 6): implicated via orthology, IEA based on CDK6 (Hsa) | marker via orthology, IEA based on CDK6 (Hsa)
- mtor: marker via orthology, IEA based on MTOR (Hsa)
- barhl1b: marker via orthology, IEA based on BARHL1 (Hsa)
- tnfb (tumor necrosis factor b (TNF superfamily, member 2)): implicated via orthology, IEA based on LTA (Hsa), TNF (Hsa)
- lgals3a: marker via orthology, IEA based on Lgals3 (Rno)
- setdb1b: marker via orthology, IEA based on SETDB1 (Hsa)
- hrasa: implicated via orthology, IEA based on Hras (Mmu), Ras85D (Dme)
- araf (A-Raf proto-oncogene, serine/threonine kinase): implicated via orthology, IEA based on Raf (Dme) | marker via orthology, IEA based on ARAF (Hsa)
- si:dkey-63b1.1: marker via orthology, IEA based on Bdkrb2 (Rno)
- igf2b: marker via orthology, IEA based on IGF2 (Hsa)
- atrx (ATRX chromatin remodeler): implicated via orthology, IEA based on ATRX (Hsa)
- hmgb1b: implicated via orthology, IEA based on Hmgb1 (Rno)
- dcn: implicated via orthology, IEA based on DCN (Hsa)
- tp53: implicated via orthology, IEA based on TP53 (Hsa)
- cdkn1a: implicated via orthology, IEA based on CDKN1A (Hsa)
- entpd2b: implicated via orthology, IEA based on ENTPD2 (Hsa)
- e2f1: marker via orthology, IEA based on E2F1 (Hsa)
- sh3gl1a: marker via orthology, IEA based on SH3GL1 (Hsa) | implicated via orthology, IEA based on SH3GL1 (Hsa), Sh3gl1 (Rno)
- egfra: implicated via orthology, IEA based on EGFR (Hsa), Egfr (Dme), Egfr (Rno) | marker via orthology, IEA based on EGFR (Hsa)
- kdr: marker via orthology, IEA based on KDR (Hsa)
- sh3gl1b: implicated via orthology, IEA based on SH3GL1 (Hsa) | marker via orthology, IEA based on SH3GL1 (Hsa)
- fgfr3: implicated via orthology, IEA based on htl (Dme)
- ifng1: implicated via orthology, IEA based on Ifng (Rno)
- epor: implicated via orthology, IEA based on EPOR (Hsa), Epor (Rno)
- il10: implicated via orthology, IEA based on IL10 (Hsa)
- gstp1.1: implicated via orthology, IEA based on GSTP1 (Hsa)
- lgals3b: marker via orthology, IEA based on Lgals3 (Rno)
- cav2: marker via orthology, IEA based on Cav2 (Rno)
- epoa: implicated via orthology, IEA based on EPO (Hsa)
- cxcr3.3: implicated via orthology, IEA based on Cxcr3 (Rno)
- pdgfba: marker via orthology, IEA based on PDGFB (Hsa) | implicated via orthology, IEA based on PDGFB (Hsa)
- areg: implicated via orthology, IEA based on Areg (Rno)
- insra: implicated via orthology, IEA based on InR (Dme)
- ptena: implicated via orthology, IEA based on PTEN (Hsa); IEA based on PTEN (Hsa), Pten (Dme)
- erbb3a: implicated via orthology, IEA based on Egfr (Dme)
- slc6a3: marker via orthology, IEA based on Slc6a3 (Rno)
- prkcab: implicated via orthology, IEA based on PRKCA (Hsa)
- prkci: implicated via orthology, IEA based on aPKC (Dme)
- ccn1: implicated via orthology, IEA based on CCN1 (Hsa)
- erbb2: implicated via orthology, IEA based on ERBB2 (Hsa), Egfr (Dme)
- pdgfaa: implicated via orthology, IEA based on PDGFA (Hsa)
- epob: implicated via orthology, IEA based on EPO (Hsa)
- igf1ra (insulin like growth factor 1a receptor): implicated via orthology, IEA based on IGF1R (Hsa), InR (Dme)
- igf1: marker via orthology, IEA based on IGF1 (Hsa)
- aspm (assembly factor for spindle microtubules): marker via orthology, IEA based on ASPM (Hsa)
- gstp1.2: implicated via orthology, IEA based on GSTP1 (Hsa)
- pik3r3b: marker via orthology, IEA based on PIK3R3 (Hsa)
- bada: marker via orthology, IEA based on Bad (Rno)
- slc44a1b: implicated via orthology, IEA based on SLC44A1 (Hsa)
- igf1rb: implicated via orthology, IEA based on IGF1R (Hsa), InR (Dme)
- sox6: implicated via orthology, IEA based on SOX6 (Hsa)
- pdgfab: implicated via orthology, IEA based on PDGFA (Hsa)
- hspa5: marker via orthology, IEA based on HSPA5 (Hsa)
- pik3r3a: marker via orthology, IEA based on PIK3R3 (Hsa)
- fgfr4: implicated via orthology, IEA based on htl (Dme)
- pik3cb: implicated via orthology, IEA based on Pi3K92E (Dme)
- ctsba: implicated via orthology, IEA based on Ctsb (Rno)
- kdm5ba: marker via orthology, IEA based on KDM5B (Hsa) | implicated via orthology, IEA based on KDM5B (Hsa)
- csf1a: implicated via orthology, IEA based on Csf1 (Rno)
- nras: implicated via orthology, IEA based on Ras85D (Dme)
- cyp2y3: implicated via orthology, IEA based on CYP2E1 (Hsa)
- nf1a: implicated via orthology, IEA based on NF1 (Hsa)
- chaf1a: implicated via orthology, IEA based on CHAF1A (Hsa)
- csf1b: implicated via orthology, IEA based on Csf1 (Rno)
- setdb1a: marker via orthology, IEA based on SETDB1 (Hsa)
- shc3: implicated via orthology, IEA based on SHC3 (Hsa)
- gja1b: implicated via orthology, IEA based on Gja1 (Rno)
- lig4 (DNA ligase 4): implicated via orthology, IEA based on LIG4 (Hsa)
- idh2 (isocitrate dehydrogenase (NADP(+)) 2): implicated via orthology, IEA based on IDP2 (Sce)
- e2f3 (E2F transcription factor 3): marker via orthology, IEA based on E2F3 (Hsa)
- atg7: implicated via orthology, IEA based on Atg7 (Rno)
- spp1: implicated via orthology, IEA based on Spp1 (Rno)
- chaf1b: marker via orthology, IEA based on CHAF1B (Hsa)
- hmgb1a: implicated via orthology, IEA based on Hmgb1 (Rno)
- ercc2: implicated via orthology, IEA based on ERCC2 (Hsa)
- cntn2: marker via orthology, IEA based on CNTN2 (Hsa)
- hrasb: implicated via orthology, IEA based on Hras (Mmu), Ras85D (Dme)
- akt2: marker via orthology, IEA based on AKT2 (Hsa) | implicated via orthology, IEA based on Akt2 (Rno)
- tnca: marker via orthology, IEA based on Tnc (Rno)
- map2k1: implicated via orthology, IEA based on MAP2K1 (Hsa)
- mki67: implicated via orthology, IEA based on Mki67 (Rno)
- insrb: implicated via orthology, IEA based on InR (Dme)
- ddr1: marker via orthology, IEA based on DDR1 (Hsa)
- entpd2a.1: implicated via orthology, IEA based on ENTPD2 (Hsa)
- ndrg4: marker via orthology, IEA based on NDRG4 (Hsa)
- kras: marker via orthology, IEA based on KRAS (Hsa)
- prkcz: implicated via orthology, IEA based on aPKC (Dme)
- fgfr2: implicated via orthology, IEA based on htl (Dme)
- pcmt1: marker via orthology, IEA based on Pcmt1 (Rno)
- hdac3: marker via orthology, IEA based on HDAC3 (Hsa)
- slc44a1a (solute carrier family 44 member 1a): implicated via orthology, IEA based on SLC44A1 (Hsa)
- cxcr3.1: implicated via orthology, IEA based on Cxcr3 (Rno)
- badb: marker via orthology, IEA based on Bad (Rno)
- yeats4: marker via orthology, IEA based on Yeats4 (Rno)
- mmp2: marker via orthology, IEA based on Mmp2 (Rno)
- nf1b: implicated via orthology, IEA based on NF1 (Hsa)
- si:ch73-383l1.1: implicated via orthology, IEA based on Egfr (Dme)
- nadsyn1: implicated via orthology, IEA based on NADSYN1 (Hsa)
- tncb: marker via orthology, IEA based on Tnc (Rno)
- xrcc3: implicated via orthology, IEA based on XRCC3 (Hsa)
- si:zfos-411a11.2: implicated via orthology, IEA based on CYP2E1 (Hsa)
- wdr11: implicated via orthology, IEA based on Y110A7A.9 (Cel)
- fgfr1a: implicated via orthology, IEA based on htl (Dme)
- pdap1b: marker via orthology, IEA based on PDAP1 (Hsa)
- igf2a (insulin like growth factor 2a): marker via orthology, IEA based on IGF2 (Hsa)
- fgfr1b: implicated via orthology, IEA based on htl (Dme)
- erbb4b: implicated via orthology, IEA based on Egfr (Dme)
- prkcaa: implicated via orthology, IEA based on PRKCA (Hsa)
- cav1 (caveolin 1): marker via orthology, IEA based on Cav1 (Rno)
- erbb4a: implicated via orthology, IEA based on Egfr (Dme)
- gstm.1: implicated via orthology, IEA based on GSTM3 (Hsa); IEA based on GSTM1 (Hsa)
- egf: implicated via orthology, IEA based on EGF (Hsa)
- raf1b: implicated via orthology, IEA based on Raf (Dme)
- xrcc1: implicated via orthology, IEA based on XRCC1 (Hsa)
- cdkn2: implicated via orthology, IEA based on CDKN2A (Hsa)
- brca2: implicated via orthology, IEA based on BRCA2 (Hsa)
- kdm5bb: implicated via orthology, IEA based on KDM5B (Hsa) | marker via orthology, IEA based on KDM5B (Hsa)
- plaua: marker via orthology, IEA based on PLAU (Hsa)
- birc5a: marker via orthology, IEA based on Birc5 (Rno)
- hgfa: marker via orthology, IEA based on HGF (Hsa)
- bcan: implicated via orthology, IEA based on Bcan (Rno) | marker via orthology, IEA based on BCAN (Hsa), Bcan (Rno); IEA based on BCAN (Hsa)
- plaub (plasminogen activator, urokinase b): marker via orthology, IEA based on PLAU (Hsa)
- sirt2: implicated via orthology, IEA based on Sirt2 (Rno)
- ptenb (phosphatase and tensin homolog B): implicated via orthology, IEA based on PTEN (Hsa); IEA based on PTEN (Hsa), Pten (Dme)
- pdgfbb: implicated via orthology, IEA based on PDGFB (Hsa) | marker via orthology, IEA based on PDGFB (Hsa)
- idh1: implicated via orthology, IEA based on IDP1 (Sce), IDP2 (Sce); IEA based on IDH1 (Hsa)
- brd7: marker via orthology, IEA based on BRD7 (Hsa)
- pdap1a: marker via orthology, IEA based on PDAP1 (Hsa)
- ccnd1: implicated via orthology, IEA based on CCND1 (Hsa) | marker via orthology, IEA based on CCND1 (Hsa)
- lta: implicated via orthology, IEA based on LTA (Hsa)
- pik3cd: implicated via orthology, IEA based on Pi3K92E (Dme)
- cdk4: marker via orthology, IEA based on CDK4 (Hsa)
- serpine1: marker via orthology, IEA based on SERPINE1 (Hsa)
- met: marker via orthology, IEA based on Met (Rno)
- egfrb: implicated via orthology, IEA based on EGFR (Hsa)
- zgc:55558: implicated via orthology, IEA based on Ras85D (Dme)
- erbb3b: implicated via orthology, IEA based on Egfr (Dme)
- entpd2a.2: implicated via orthology, IEA based on ENTPD2 (Hsa)
- dclk2b: marker via orthology, IEA based on DCX (Hsa)
- efemp1: marker via orthology, IEA based on EFEMP1 (Hsa)

Further genes annotated to more specific terms (170):
vegfaa, llgl1, snrpe, ptprb, ndr2, gstt1b, alkal1, il16, eef2a.2, akt1, arid1aa, gstt1a, fas, cbx8a, tubb4bb, cbx7a, vgll2a, kdm4b, pik3r1, alkal2b, anxa1d, rb1, cbx8b, cpeb1b, tp73,
llgl2, adgrb1b, map2k2b, akt3b, cpeb1a, zgc:153993, gpr161a, arrb2b, nedd8l, dok2, serpinf1, eef2l2, ltk, gapdh, mtr, gas7a, ptch1, mdm2, ptgs2b, nfkbiaa, foxa1, bag3, mycn, kcnc2, stat5b,
rpl35a, camk2g1, pecam1b, lin28b, alkal2a, camk2g2, tubb4bl, sufu, cadm2b, kdm4c, rpl5b, pdgfrb, apc, fabp7a, anxa1a, heatr1, pgfb, map2k2a, anxa1c, slc7a5, ctsh, map1lc3a, h3f3b.1, ifng1r, ntrk1,
bcl2a, ncam1b, zgc:65894, nfkbiab, faslg, braf, fxn, lztr1, nkain2, ptprbl, nedd8, ptn, ncam1a, ddx3xa, eef2b, ptges3a, pecam1a, stat3, gpr161b, actr3, serping1, spaw, tubb2b, cbx6a, lrrc32,
smo, h3f3c, dre-mir-21-1, cbx7b, mtfp1, phox2bb, arrb2a, rpl5a, l1cama, enpp1, pgfa, adgrb1a, vegfab, mre11a, sncgb, ifnphi3, elp1, cpe, dre-mir-21-2, mgmt, stat5a, cbx6b, tubb4ba, anxa1b, ctnnb2,
arid1ab, fubp1, phox2ba, nsd1b, rtel1, ptges3b, tubb5, alox5ap, nsd1a, tubb2, arid1b, casp3a, mmp9, casp3b, hif1aa, becn1, dre-mir-139, mapk1, ptch2, ddx3xb, fabp7b, tsc2, kif1b, ptgs1, sncga,
alk, vgll2b, h3f3d, hif1ab, ctnnb1, cadm2a, h3-3a, pdgfra, si:ch211-226m16.2, si:ch1073-429i10.3, akt3a, adgrl4, l1camb, usp22, ndr1, ezh2, ptgs2a, nme2b.1, baxa, eef2a.1
